Gene list: stabilization of membrane potential
Species: Homo sapiens
Database: Harmonizome dataset GO Biological Process Annotations 2015
Description: The accomplishment of a non-fluctuating membrane potential, the electric potential existing across any membrane arising from charges in the membrane itself and from the charges present in the media on either side of the membrane. (Gene Ontology, GO_0030322)
Link: http://amigo.geneontology.org/amigo/term/GO:0030322
Set type: biological process

Genes (16):
KCNK1, KCNK10, KCNK12, KCNK13, KCNK15, KCNK16, KCNK17, KCNK18, KCNK2, KCNK3, KCNK4, KCNK5, KCNK6, KCNK7, KCNK9, KCNN4
